Term: natural killer cell
Species: Mus musculus
Database: TISSUES (Jensen lab), knowledge channel; confidence from 1 to 5
Description: A large granular lymphocyte capable of killing a tumor or microbial cell without prior exposure to the target cell and without having it presented with or marked by a histocompatibility antigen.
Identifier: BTO:0000914
Parent terms: is a null cell; is a large granular lymphocyte
Aspect: BrendaTissueOBO

Genes annotated directly: confidence 4, UniProtKB-RC (10):
- Arhgap23 (Rho GTPase activating protein 23)
- Fbxl20 (F-box and leucine-rich repeat protein 20)
- Fig4 (FIG4 phosphoinositide 5-phosphatase)
- Fmnl1 (formin-like 1)
- Nup160 (nucleoporin 160)
- Pear1 (platelet endothelial aggregation receptor 1)
- Ppp2r2d (protein phosphatase 2, regulatory subunit B, delta)
- Rassf5 (Ras association (RalGDS/AF-6) domain family member 5)
- Sh3glb1 (SH3-domain GRB2-like B1 (endophilin))
- Zfp598 (zinc finger protein 598)
